Disease: MSH3-related attenuated familial adenomatous polyposis
Species: Homo sapiens
Database: GenCC gene-disease validity submissions
Identifier: MONDO:0018812

Genes (1):
- MSH3 (mutS homolog 3): supportive (autosomal recessive, Orphanet) PMID:27476653
